# regulation of postsynapse assembly

Organism: Homo sapiens
Source: Gene Ontology annotations
Aspect: biological process
Evidence codes: IBA biological aspect of ancestor; IDA direct assay; IEA electronic annotation; IMP mutant phenotype

Any process that modulates the frequency, rate or extent of postsynapse assembly, the aggregation, arrangement and bonding together of a set of components to form a postsynapse.

Genes annotated directly (6):
- ARHGAP32 (Rho GTPase activating protein 32): involved in, IBA
- ARHGAP33 (Rho GTPase activating protein 33): involved in, IBA
- CPEB3 (cytoplasmic polyadenylation element binding protein 3): involved in, IBA
- CYFIP2 (cytoplasmic FMR1 interacting protein 2): involved in, IDA PMID:28692454; IMP PMID:28692454
- DOCK1 (dedicator of cytokinesis 1): involved in, IDA (occurs in glutamatergic synapse; occurs in hippocampal formation) PMID:21900250; IMP (occurs in glutamatergic synapse; occurs in hippocampal formation) PMID:21900250
- RHOG (ras homolog family member G): involved in, IDA (occurs in glutamatergic synapse; occurs in hippocampal formation) PMID:21900250; IMP (occurs in glutamatergic synapse; occurs in hippocampal formation) PMID:21900250

Genes annotated directly: involved in, IEA (38):
- ARHGEF15 (Rho guanine nucleotide exchange factor 15)
- ASIC1 (acid sensing ion channel subunit 1)
- ASIC2 (acid sensing ion channel subunit 2)
- CARMIL3 (capping protein regulator and myosin 1 linker 3)
- CRMP1 (collapsin response mediator protein 1)
- DOCK10 (dedicator of cytokinesis 10)
- DOCK4 (dedicator of cytokinesis 4)
- FAM107A (family with sequence similarity 107 member A)
- GNA13 (G protein subunit alpha 13)
- HTR4 (5-hydroxytryptamine receptor 4)
- LRP4 (LDL receptor related protein 4)
- LZTS1 (leucine zipper tumor suppressor 1)
- MAP1B (microtubule associated protein 1B)
- MARK1 (microtubule affinity regulating kinase 1)
- NAE1 (NEDD8 activating enzyme E1 subunit 1)
- NCKIPSD (NCK interacting protein with SH3 domain)
- NECTIN3 (nectin cell adhesion molecule 3)
- NEDD8 (NEDD8 ubiquitin like modifier)
- NEURL1 (neuralized E3 ubiquitin protein ligase 1)
- NUMBL (NUMB like endocytic adaptor protein)
- PPP1R9B (protein phosphatase 1 regulatory subunit 9B)
- PTPN1 (protein tyrosine phosphatase non-receptor type 1)
- PUM2 (pumilio RNA binding family member 2)
- RAC1 (Rac family small GTPase 1)
- RAC3 (Rac family small GTPase 3)
- RTN4 (reticulon 4)
- RTN4R (reticulon 4 receptor)
- S1PR2 (sphingosine-1-phosphate receptor 2)
- SEMA4C (semaphorin 4C)
- SENP1 (SUMO specific peptidase 1)
- SIGMAR1 (sigma receptor chaperone 1)
- SLC12A5 (solute carrier family 12 member 5)
- SYNDIG1 (synapse differentiation inducing 1)
- TRIM47 (tripartite motif containing 47)
- UBE2M (ubiquitin conjugating enzyme E2 M)
- UBE3B (ubiquitin protein ligase E3B)
- VPS35 (VPS35 retromer complex component)
- ZDHHC8 (zDHHC palmitoyltransferase 8)

Identifier: GO:0150052
Parent terms: is a regulation of synapse assembly; is a regulation of postsynapse organization
Regulates: regulates postsynapse assembly
